Organism: Mus musculus
Source: miEAA, miRWalk GO mature

microRNAs (7):
- mmu-miR-19b-3p
- mmu-miR-340-5p
- mmu-miR-30e-5p
- mmu-miR-124-3p
- mmu-miR-15a-5p
- mmu-miR-9-5p
- mmu-miR-26a-5p

microRNA set: GO0005826 actomyosin contractile ring
